GO term: meiotic gene conversion
Species: Candida parapsilosis CDC317
Database: Gene Ontology annotations
Description: The cell cycle process in which genetic information is transferred from one helix to another. It often occurs in association with general genetic recombination events, and is believed to be a straightforward consequence of the mechanisms of general recombination and DNA repair. For example, meiosis might yield three copies of the maternal version of an allele and only one copy of the paternal allele, indicating that one of the two copies of the paternal allele has been changed to a copy of the maternal allele.
Identifier: GO:0006311
Synonyms: gene conversion without reciprocal crossover
Parent terms: is a gene conversion; is a meiosis I cell cycle process
Aspect: biological process
Evidence codes: IEA electronic annotation

Genes annotated directly (2):
- DLH1 (recombinase): acts upstream of or within, IEA
- RAD54 (DNA-dependent ATPase): acts upstream of or within, IEA
